# protein localization to early endosome

Organism: Mus musculus
Source: Gene Ontology annotations
Aspect: biological process
Evidence codes: IEA electronic annotation; IMP mutant phenotype; ISO sequence orthology

A process in which a protein is transported to, or maintained in, a location within an early endosome.

Genes annotated directly (3):
- Arl8b (ADP-ribosylation factor-like 8B): involved in, IEA; ISO
- Nrp1 (neuropilin 1): involved in, IMP (has input Kdr; occurs in endothelial cell) PMID:23639442
- Rab5a (RAB5A, member RAS oncogene family): involved in, IEA; ISO

Identifier: GO:1902946
Synonyms: protein localisation in early endosome; protein localisation to early endosome; protein localization in early endosome
Parent terms: is a protein localization to endosome
